PMC2790753__F1
Homo sapiens, Harmonizome dataset PFOCR Pathway Figure Associations 2024

Microarray data for the genes in the pathway coined from the central genes in the KEGG pathways 'insulin signaling pathway' and 'adipocytokine signaling pathway' (Pathway Figure Optical Character Recognition, )

Study: PMC2790753
Link: https://pfocr.wikipathways.org/figures/PMC2790753__F1.html
Set type: pathway
Association: protein-pathway associations extracted from figures in published literature
Measurement: association by literature curation

Genes (45):
ACSL1, ACSL4, ACSL5, ADIPOR1, ADIPOR2, ADRB3, AKT1, AKT2, CBL, CD36, CPT1A, CPT2, EXOC7, FASN, FLOT1, FLOT2, FOXO1, IKBKB, IKBKG, JAK1, JAK2, LEP, LEPR, NFKBIA, NFKBIB,
PCK1, PFKL, PFKP, PGC, PPARG, PPP1R3C, PRKAG1, PRKAG2, RELA, RXRA, RXRB, SLC2A4, SOCS3, SREBF1, STAT3, TNF, TNFRSF1A, TNFRSF1B, TRADD, TRAF2
